Aicardi-Goutieres syndrome 8
Homo sapiens, GenCC gene-disease validity submissions

Identifier: MONDO:0030361

Genes (1):
- LSM11 (LSM11, U7 small nuclear RNA associated): limited (unknown, Labcorp Genetics (formerly Invitae)) PMID:33230297; limited (autosomal recessive, PanelApp Australia) PMID:33230297
